neuropeptide processing
Rattus norvegicus, Gene Ontology annotations

Any protein maturation process achieved by the cleavage of a peptide bond or bonds within a neuropeptide precursor. Processing leads to the attainment of the full functional capacity of the neuropeptide.

Identifier: GO:0061837
Parent terms: is a signaling receptor ligand precursor processing
Aspect: biological process
Evidence codes: IEA electronic annotation; ISO sequence orthology

Genes annotated directly (1):
- Mme (membrane metallo-endopeptidase): involved in, IEA; ISO
